Gene list: cilostazol BOSS
Species: Homo sapiens
Database: Enrichr library DSigDB
Set type: genes related to a drug: targets, kinase assay hits, perturbation signatures and literature links
Resource: http://tanlab.ucdenver.edu/DSigDB/DSigDBv1.0/

Genes (37):
- ACKR5 (atypical chemokine receptor 5)
- ACSM3 (acyl-CoA synthetase medium chain family member 3)
- ALB (albumin)
- ALDH1A1 (aldehyde dehydrogenase 1 family member A1)
- ALDH7A1 (aldehyde dehydrogenase 7 family member A1)
- ATP8A2 (ATPase phospholipid transporting 8A2)
- CASP3 (caspase 3)
- CYP1A2 (cytochrome P450 family 1 subfamily A member 2)
- CYP2C19 (cytochrome P450 family 2 subfamily C member 19)
- CYP2C8 (cytochrome P450 family 2 subfamily C member 8)
- CYP2C9 (cytochrome P450 family 2 subfamily C member 9)
- CYP2D6 (cytochrome P450 family 2 subfamily D member 6 (gene/pseudogene))
- CYP3A4 (cytochrome P450 family 3 subfamily A member 4)
- DDR2 (discoidin domain receptor tyrosine kinase 2)
- DRD1 (dopamine receptor D1)
- F9 (coagulation factor IX)
- HMOX1 (heme oxygenase 1)
- IL6 (interleukin 6)
- INS (insulin)
- ISYNA1 (inositol-3-phosphate synthase 1)
- MMP9 (matrix metallopeptidase 9)
- NFE2L2 (NFE2 like bZIP transcription factor 2)
- NFKB1 (nuclear factor kappa B subunit 1)
- NPY1R (neuropeptide Y receptor Y1)
- NPY2R (neuropeptide Y receptor Y2)
- NR5A1 (nuclear receptor subfamily 5 group A member 1)
- NR5A2 (nuclear receptor subfamily 5 group A member 2)
- PDE1B (phosphodiesterase 1B)
- PDE3B (phosphodiesterase 3B)
- PLAT (plasminogen activator, tissue type)
- SLC6A3 (solute carrier family 6 member 3)
- TAT (tyrosine aminotransferase)
- TDP1 (tyrosyl-DNA phosphodiesterase 1)
- TNF (tumor necrosis factor)
- TSHR (thyroid stimulating hormone receptor)
- VCAM1 (vascular cell adhesion molecule 1)
- WDTC1 (WD and tetratricopeptide repeats 1)
